GO term: chloride channel activity
Species: Escherichia coli K-12
Database: Gene Ontology annotations
Description: Enables the energy-independent facilitated diffusion of a chloride ion through a transmembrane aqueous pore or channel.
Identifier: GO:0005254
Parent terms: is a monoatomic anion channel activity; is a chloride transmembrane transporter activity
Child terms with annotated genes: voltage-gated chloride channel activity (2)
Aspect: molecular function
Evidence codes: RCA reviewed computational analysis

Genes annotated directly (1):
- clcB (putative chloride:H(+) antiporter ClcB): enables, RCA PMID:10539975

Further genes annotated to more specific terms (1):
yneE
